# glycerophosphodiester phosphodiesterase activity

Organism: Drosophila melanogaster
Source: Gene Ontology annotations
Aspect: molecular function
Evidence codes: IBA biological aspect of ancestor; IEA electronic annotation

Catalysis of the reaction: a glycerophosphodiester + H2O = an alcohol + sn-glycerol 3-phosphate.

Genes annotated directly (1):
- CG14883 (uncharacterized protein): enables, IBA

Genes annotated directly: enables, IEA (5):
- CG11619 (uncharacterized protein)
- CG18135 (uncharacterized protein)
- CG2818 (uncharacterized protein)
- CG3942 (uncharacterized protein)
- CG9394 (uncharacterized protein)

Identifier: GO:0008889
Parent terms: is a phosphoric diester hydrolase activity
